microRNA set: vitamin D metabolic process
Species: Homo sapiens
Database: miEAA, miRPathDB GO Biological process mature

microRNAs (4):
hsa-miR-199a-5p, hsa-miR-452-5p, hsa-miR-203a-3p, hsa-miR-138-5p
